Organism: Homo sapiens
Source: miEAA, GO Annotations indirect mature

microRNAs (174):
hsa-miR-6809-3p, hsa-miR-433-3p, hsa-miR-548az-5p, hsa-miR-3975, hsa-miR-5197-3p, hsa-miR-466, hsa-miR-5582-5p, hsa-miR-6805-3p, hsa-miR-4430, hsa-miR-551b-5p, hsa-miR-30e-3p, hsa-miR-548az-3p, hsa-miR-410-3p, hsa-miR-3609, hsa-miR-4316, hsa-miR-297, hsa-miR-331-3p, hsa-miR-10b-5p, hsa-miR-3924, hsa-miR-3935, hsa-miR-6754-3p, hsa-miR-6858-3p, hsa-miR-124-3p, hsa-miR-4511, hsa-miR-125b-5p,
hsa-miR-4635, hsa-miR-26b-5p, hsa-miR-2278, hsa-miR-6804-5p, hsa-miR-8485, hsa-miR-365b-5p, hsa-miR-3065-3p, hsa-miR-3188, hsa-miR-548ae-3p, hsa-miR-575, hsa-miR-4676-5p, hsa-miR-6083, hsa-miR-143-5p, hsa-miR-877-5p, hsa-miR-544a, hsa-miR-548q, hsa-miR-4709-5p, hsa-miR-1277-5p, hsa-miR-19b-3p, hsa-miR-656-3p, hsa-miR-4468, hsa-miR-223-5p, hsa-miR-548ah-3p, hsa-miR-499a-5p, hsa-miR-7159-5p,
hsa-miR-218-5p, hsa-miR-1304-3p, hsa-miR-412-3p, hsa-miR-6515-3p, hsa-miR-3614-3p, hsa-miR-548aj-3p, hsa-miR-4530, hsa-miR-1-3p, hsa-miR-6738-3p, hsa-miR-4753-3p, hsa-miR-922, hsa-miR-4452, hsa-miR-7154-5p, hsa-miR-1295b-3p, hsa-miR-34a-5p, hsa-miR-505-3p, hsa-miR-5680, hsa-miR-5011-5p, hsa-miR-4643, hsa-miR-548am-3p, hsa-miR-6794-3p, hsa-miR-19a-3p, hsa-miR-513b-5p, hsa-miR-122-5p, hsa-miR-873-5p,
hsa-miR-190a-3p, hsa-miR-548j-3p, hsa-miR-10a-5p, hsa-miR-106b-5p, hsa-miR-3133, hsa-miR-208a-3p, hsa-miR-889-3p, hsa-miR-5001-3p, hsa-miR-4786-3p, hsa-miR-495-3p, hsa-miR-556-5p, hsa-miR-766-5p, hsa-miR-3664-3p, hsa-miR-421, hsa-miR-2467-5p, hsa-miR-320e, hsa-miR-5691, hsa-miR-3161, hsa-miR-548ar-3p, hsa-miR-4778-3p, hsa-miR-4423-5p, hsa-miR-744-3p, hsa-miR-183-5p, hsa-miR-208b-3p, hsa-miR-7-1-3p,
hsa-miR-95-5p, hsa-miR-484, hsa-miR-4258, hsa-miR-125b-2-3p, hsa-miR-4695-3p, hsa-miR-455-3p, hsa-miR-3163, hsa-miR-5582-3p, hsa-miR-548aq-3p, hsa-miR-7843-3p, hsa-miR-485-5p, hsa-miR-605-3p, hsa-miR-6501-5p, hsa-miR-764, hsa-miR-367-5p, hsa-miR-374b-5p, hsa-miR-3652, hsa-miR-6890-3p, hsa-miR-6876-5p, hsa-miR-30a-3p, hsa-miR-4707-3p, hsa-miR-3194-3p, hsa-miR-1305, hsa-miR-4768-5p, hsa-miR-567,
hsa-miR-8052, hsa-miR-1207-3p, hsa-miR-4769-3p, hsa-miR-5688, hsa-miR-4639-3p, hsa-miR-6871-3p, hsa-miR-4457, hsa-miR-6817-5p, hsa-miR-3135b, hsa-miR-548f-3p, hsa-miR-4509, hsa-miR-577, hsa-miR-1267, hsa-miR-545-5p, hsa-miR-4789-5p, hsa-miR-4282, hsa-miR-615-3p, hsa-miR-552-3p, hsa-miR-4798-3p, hsa-miR-548ah-5p, hsa-miR-3121-3p, hsa-miR-375-3p, hsa-miR-548t-5p, hsa-miR-30d-3p, hsa-miR-6884-5p,
hsa-miR-203a-3p, hsa-miR-504-3p, hsa-miR-4744, hsa-miR-1306-5p, hsa-miR-4727-5p, hsa-miR-548e-3p, hsa-miR-3199, hsa-miR-365a-5p, hsa-miR-3620-3p, hsa-miR-6807-5p, hsa-miR-4476, hsa-miR-548x-3p, hsa-miR-6873-5p, hsa-miR-6833-3p, hsa-miR-7-2-3p, hsa-miR-127-5p, hsa-miR-6849-3p, hsa-miR-6837-3p, hsa-miR-183-3p, hsa-miR-572, hsa-miR-548a-3p, hsa-miR-4740-3p, hsa-miR-568, hsa-miR-4789-3p

microRNA set: diacylglycerol metabolic process (GO:0046339)
